neurodegeneration with brain iron accumulation 5
Homo sapiens, GenCC gene-disease validity submissions

Identifier: MONDO:0010476

Genes (1):
- WDR45 (WD repeat domain 45): moderate (x-linked, Ambry Genetics); strong (x-linked, Genomics England PanelApp); definitive (x-linked, Illumina) PMID:23176820 PMID:26000824; strong (x-linked, Labcorp Genetics (formerly Invitae)) PMID:23176820 PMID:23687123; 3 more
